response to nutrient levels (GO:0031667)
Danio rerio, FishEnrichr library GO Biological Process 2018

Set type: genes annotated to a Gene Ontology biological process

Genes (12):
ucn3l, smtlb, prl2, smtla, pparda, gh1, ppardb, pparaa, prl, pparab, pparg, ins
